Pericallosal lipoma
Homo sapiens, Human Phenotype Ontology gene annotations

Pericallosal lipomas are congenital soft masses of adipose cells encapsulated by a thin layer of fibrous tissue, appearing adjacent to the corpus callosum of the brain.

Identifier: HP:0006931
Synonyms: Lipoma of corpus callosum
Parent terms: is a Abnormal corpus callosum morphology; is a Midline central nervous system lipomas
Child terms with annotated genes: Tubulonodular pericallosal lipoma (1)

Genes with this phenotype in their diseases (3):
- ALX1 (ALX homeobox 1): Frontonasal dysplasia-severe microphthalmia-severe facial clefting syndrome (ORPHA:306542, occasional)
- ALDH3A2 (aldehyde dehydrogenase 3 family member A2): Sjögren-Larsson syndrome (ORPHA:816, very rare)
- ALX3 (ALX homeobox 3): frontorhiny (OMIM:136760); Frontorhiny (ORPHA:391474, frequent)

Further genes annotated to more specific terms (1):
ZSWIM6
